Disease: Taurodontism
Species: Homo sapiens
Database: DisGeNET, all sources
UMLS: C0266039
Class: Disease or Syndrome

Score 0.1 to 0.3 (34):
- DLX3 (distal-less homeobox 3)
- EDA (ectodysplasin A)
- ATP1A3 (ATPase Na+/K+ transporting subunit alpha 3)
- DKC1 (dyskerin pseudouridine synthase 1)
- FGF3 (fibroblast growth factor 3)
- FLII (FLII actin remodeling protein)
- GALNT3 (polypeptide N-acetylgalactosaminyltransferase 3)
- GJA1 (gap junction protein alpha 1)
- BRF1 (BRF1 general transcription factor IIIB subunit)
- NEK1 (NIMA related kinase 1)
- OCRL (OCRL inositol polyphosphate-5-phosphatase)
- PARN (poly(A)-specific ribonuclease)
- PEX1 (peroxisomal biogenesis factor 1)
- PEX6 (peroxisomal biogenesis factor 6)
- TERC (telomerase RNA component)
- TERT (telomerase reverse transcriptase)
- TP63 (tumor protein p63)
- DEAF1 (DEAF1 transcription factor)
- RAI1 (retinoic acid induced 1)
- IQSEC2 (IQ motif and Sec7 domain ArfGEF 2)
- TINF2 (TERF1 interacting nuclear factor 2)
- IFT52 (intraflagellar transport 52)
- RTEL1 (regulator of telomere elongation helicase 1)
- TSPEAR-AS1 (TSPEAR antisense RNA 1)
- TSPEAR (thrombospondin type laminin G domain and EAR repeats)
- WRAP53 (WD repeat containing antisense to TP53)
- NOP10 (NOP10 ribonucleoprotein)
- NHP2 (NHP2 ribonucleoprotein)
- IFT122 (intraflagellar transport 122)
- WDR35 (WD repeat domain 35)
- WDR19 (WD repeat domain 19)
- USB1 (U6 snRNA biogenesis phosphodiesterase 1)
- CTC1 (CST telomere replication complex component 1)
- IFT43 (intraflagellar transport 43)

Score below 0.1, mostly text-mined (6):
ALPL WNK3 WNT7A WNT10B FGF23 GREM2
